Transcription factor: BATF (basic leucine zipper ATF-like transcription factor)
Species: Homo sapiens
Database: ChEA3 tissue library, prostate
Content: genes co-expressed with the factor in samples of this tissue

Co-expressed genes (300):
HS3ST6, AMN, AURKC, TULP2, TNNT3, S100A6, CIDEA, HAS1, SNCG, RHOXF1, FABP4, PSD, TSKS, DEFB124, RP11-578F21.6, LGALS12, HAND1, PPP1R14A, SEL1L2, XPNPEP2, BTBD16, CTD-2026G22.1, CTD-2587H24.4, CES5A, AC002985.3,
BIRC7, KRT83, SLC5A7, SLN, SLC39A12, EGFL6, IL13, TNNI2, SPINK4, COX7A1, CEACAM21, CTD-2528L19.4, RP5-874C20.8, SNX31, FXYD6-FXYD2, RP3-369A17.6, CES1P1, CHURC1-FNTB, WDR49, SYN1, VASP, NT5C3AP1, CASR, ARPC4-TTLL3, VIP,
GLT1D1, GSTM1, KCND1, BATF2, HCST, ANGPTL5, MROH2A, PSME1, GPX2, TBX20, TH, AOC4P, BCO1, REM1, PTGS1, IGLV8-61, IL34, RP11-244E17.1, PIWIL4, RIT2, SLC13A2, PLAAT5, AC008074.1, ART5, RARRES2,
MAMSTR, CCDC178, INMT-MINDY4, NR1H4, EVPLL, STX4, CH17-224D4.2, GFRA3, ZIM2, DYNC1I1, ATP13A4, HSPA12B, GAL3ST1, CD81, NYAP1, TNNT2, PPP1R36, CSNK1A1P1, PKD2L1, GEM, LAYN, GNA14, FOXN1, SHD, CCDC69,
MYO18B, GALNT15, CLU, RSPO2, SLC6A12, SH3GL1P3, CRB2, TOR1AIP1, SKAP1, RBP1, PKIG, RTN2, KCNIP1, GAP43, TYROBP, PLIN1, SEZ6L, WASHC3, LGI4, TSNAXIP1, IFFO1, ZNF833P, P2RX6, HLA-DRB1, ZHX1-C8orf76,
MYL6, ARRDC2, ZMYND15, NSMCE4A, ETV7, KAT8, TBC1D10A, CTC-260E6.2, ZFYVE21, TBX4, TBX6, NPAS1, SMIM5, AC011513.3, TAC1, TRIP10, CPNE6, CAPN8, EIF1, VILL, ITGB7, RASGEF1C, TMPRSS4, PLBD1, MYOZ1,
SDCBP2, ARHGEF25, KRT23, ZNF846, COLEC10, GRB7, FA2H, FHL1, CD19, OPTN, RAP1A, THPO, CLASRP, CCDC61, COL4A6, B4GALNT3, SAXO4, ADM, SLC8A3, CYYR1, ALG1L1P, NECTIN4, BICD1P1, NCAPH2, IL15RA,
RNF122, ABI3, SYS1-DBNDD2, ALKAL2, TMEM219, ADCY8, HEPH, DYRK4, MFGE8, EBF3, STMN2, DPEP2, PRMT2, NSMCE1, SLC26A10P, PLEKHA4, SMIM26, PTPRH, PMF1-BGLAP, HPD, KAT5, CYP7B1, PTPN5, STAT5A, ZNF222,
ZDHHC1, SPAG7, RNF130, NRG2, TLE5, C3, DUOX2, LCA5, THOC6, WFDC2, EVA1C, CES1, HLA-G, CATSPER3, CLDN4, AC084219.2, SCGB1A1, TRIM8, DUOXA2, NOS2, PDK2, TRIM31, PIK3IP1, CTSF, GRIN3B,
AC002310.11, TDRD3, SECTM1, DRC10, ST3GAL4, ADGRB3, DEFB1, FXYD6, PTPRN, TMEM176B, KCNJ12, HCG4B, TMEM132C, SCG5, CYP24A1, SLC2A8, EPHX3, HCG4P11, PSMB10, MTMR14, CHRDL2, FOXI2, CCDC146, GPR34, HCG4P8,
LPCAT4, VGLL1, CALCOCO2, DNAAF11, SEMA3B, KIF25, RP11-762I7.5, TMEM255A, TRPA1, HAPLN3, SCGB3A1, SLC30A8, APOL1, ARMCX1, MARK4, PADI1, CEACAM5, HOXB8, EPS8L3, FOLR2, MYZAP, HSD11B1, BIVM-ERCC5, HCFC1R1, CUTC,
ALDH1L1, CAPN14, IRAK2, FKBP7, FAM149A, RAB3IL1, B3GNT3, ZNF143, EPS8L1, LRRC23, PKHD1L1, PPP1R12C, LOXL4, OR2I1, TGFB1I1, NFKB1, CARD11, EVC2, TRAF3IP2, DUOXA1, PRPH, GFRA2, CCDC9, DES, ELF3
